# regulation of establishment of protein localization to chromosome

Organism: Homo sapiens
Source: miEAA, miRPathDB GO Biological process mature

microRNAs (1):
hsa-miR-935
